Gene set: Cytosolic tRNA aminoacylation
Species: Homo sapiens
Database: Harmonizome dataset Reactome Pathways
Link: http://www.reactome.org/PathwayBrowser/#/R-HSA-379716
Set type: pathway
Association: protein-pathway associations from curated pathways
Measurement: association by literature curation

Genes (24):
- DARS1 (aspartyl-tRNA synthetase 1)
- EEF1E1 (eukaryotic translation elongation factor 1 epsilon 1)
- TARS1 (threonyl-tRNA synthetase 1)
- YARS1 (tyrosyl-tRNA synthetase 1)
- GARS1 (glycyl-tRNA synthetase 1)
- NARS1 (asparaginyl-tRNA synthetase 1)
- HARS1 (histidyl-tRNA synthetase 1)
- FARSA (phenylalanyl-tRNA synthetase subunit alpha)
- EPRS1 (glutamyl-prolyl-tRNA synthetase 1)
- CARS1 (cysteinyl-tRNA synthetase 1)
- IARS1 (isoleucyl-tRNA synthetase 1)
- AARS1 (alanyl-tRNA synthetase 1)
- KARS1 (lysyl-tRNA synthetase 1)
- LARS1 (leucyl-tRNA synthetase 1)
- PPA1 (inorganic pyrophosphatase 1)
- MARS1 (methionyl-tRNA synthetase 1)
- RARS1 (arginyl-tRNA synthetase 1)
- QARS
- SARS1 (seryl-tRNA synthetase 1)
- AIMP1 (aminoacyl tRNA synthetase complex interacting multifunctional protein 1)
- FARSB (phenylalanyl-tRNA synthetase subunit beta)
- WARS1 (tryptophanyl-tRNA synthetase 1)
- AIMP2 (aminoacyl tRNA synthetase complex interacting multifunctional protein 2)
- VARS1 (valyl-tRNA synthetase 1)
